SAR1B
Homo sapiens, Harmonizome dataset NURSA Protein-Protein Interactions

secretion associated, Ras related GTPase 1B. The protein encoded by this gene is a small GTPase that acts as a homodimer. The encoded protein is activated by the guanine nucleotide exchange factor PREB and is involved in protein transport from the endoplasmic reticulum to the Golgi. This protein is part of the COPII coat complex. Defects in this gene are a cause of chylomicron retention disease (CMRD), also known as Anderson disease (ANDD). Two transcript variants encoding the same protein have been found for this gene. [provided by RefSeq, Mar 2010] (NCBI Entrez Gene Database, 51128)

Link: http://www.ncbi.nlm.nih.gov/gene/51128
Set type: interacting protein
Association: protein-protein associations by co-occurrence of proteins in complexes recovered using IP-MS
Measurement: protein complex by immuno-precipitation followed by mass spectrometry

Genes (1):
DDX19B
